PD233860
Homo sapiens, Probes & Drugs

Targets (12):
- ADORA1 (adenosine A1 receptor): cellular pActivity 4.39
- ADORA2A (adenosine A2a receptor): cellular pActivity 4.29
- ADORA2B (adenosine A2b receptor): cellular pActivity 4.36
- ADORA3 (adenosine A3 receptor): cellular pActivity 4.28
- AMPC: biochemical pActivity 4.0
- AURKB (aurora kinase B): biochemical pActivity 4.1
- FLT3 (fms related receptor tyrosine kinase 3): biochemical pActivity 5.5
- NPC1 (NPC intracellular cholesterol transporter 1): biochemical pActivity 5.55
- PIM1 (Pim-1 proto-oncogene, serine/threonine kinase): biochemical pActivity 4.1
- PIM3 (Pim-3 proto-oncogene, serine/threonine kinase): biochemical pActivity 4.3
- RAB9A (RAB9A, member RAS oncogene family): biochemical pActivity 5.42
- SMN1 (survival of motor neuron 1, telomeric): biochemical pActivity 4.85
